microRNA set: glycerate kinase activity (GO:0008887)
Species: Mus musculus
Database: miEAA, GO Annotations indirect mature

microRNAs (14):
mmu-miR-105, mmu-miR-138-5p, mmu-miR-150-5p, mmu-miR-291a-3p, mmu-miR-294-3p, mmu-miR-295-3p, mmu-miR-302a-3p, mmu-miR-302b-3p, mmu-miR-302d-3p, mmu-miR-3110-5p, mmu-miR-335-5p, mmu-miR-3471, mmu-miR-5125, mmu-miR-5127
